Gene set: VITILIGO-ASSOCIATED MULTIPLE AUTOIMMUNE DISEASE SUSCEPTIBILITY 1 (finding)
Species: Homo sapiens
Database: Enrichr library DisGeNET
Set type: genes associated with a disease
Resource: https://www.disgenet.org

Genes (165):
ABO ACE ACP1 AHR AHSA1 AIMP2 AIRE AIS1 APEX1 AQP3 BCL2 BRAF BTNL2 C1GALT1C1 C4B CALR CANX CAT CDH1 CLEC11A COMT CRK CSF2 CTLA4 CXCL16
CXCL8 DCT DDR1 DECR1 EDN1 ELANE ERCC1 ESR1 FAS FASLG FGF2 FOXD3 FOXP3 FUT1 GABPA GDF15 GRAP2 GSTK1 GSTM1 GSTP1 GSTT1 HAVCR2 HGF HLA-A HLA-B
HLA-C HLA-DOA HLA-DQA1 HLA-DRB1 HLA-DRB4 HMOX1 HPGDS HSPA1A HSPA1B HSPA4 HT ICAM1 IDDM8 IFNA1 IFNA13 IFNG IL10 IL17A IL1B IL2 IL20 IL22 IL24 IL4 IL6
ISYNA1 KIT KITLG KLRC1 LINC00328 LMNA LRR1 LTA MAPK1 MAPK14 MAPK3 MBD1 MBD3 MBL2 MC1R MCHR1 MDM2 MIR196A2 MIR211 MIR25 MIR766 MITF MLANA MSRA MT-CO2
MTHFR MYG1 NFE2 NFE2L2 NLRP1 NOS2 NPY NQO1 NR1H2 NUDT10 PAH PARP1 PDCD1 PDGFRA PDGFRB PMEL POLDIP2 POMC PRDX5 PRF1 PRSS1 PSMB8 PTGS2 PTPN22 QDPR
QPCT RANBP2 RBM45 RNASET2 RNF19A RPS6KB1 RTL1 S100A1 S100B SGSM3 SLCO6A1 SMOC2 SOD1 SOD2 SOD3 SP1 TAP1 TBP TGFB1 TH TLR2 TLR4 TNF TP53 TRAF2
TRBV20OR9-2 TRP-AGG2-5 TRPC1 TRPM1 TSBP1 TSLP TXNDC5 TYR TYRP1 VAMAS6 VDR XBP1 XRCC1 ZMIZ1 ZNF410
